microRNA set: CUACCAG
Species: Sus scrofa
Database: miEAA, miRBase Seed family mature

microRNAs (1):
ssc-miR-9823-5p
